# limb grasping

Organism: Rattus norvegicus
Source: Rat Genome Database, Mammalian Phenotype annotations

mice clasp front and/or hind feet almost immediately upon being lifted by tail

Genes whose perturbation gives this phenotype (2):
- Mecp2 (methyl CpG binding protein 2): PMID:27329765
- Ngly1 (N-glycanase 1): PMID:32259258

Identifier: MP:0001513
Synonyms: abnormal clutching reflex; grasping reflex; hind limb extension reflex; hindlimb extension reflex; limb clamping; limb clasping
Parent terms: is a abnormal reflex
